synaptic vesicle localization (GO:0097479)
Caenorhabditis elegans, WormEnrichr library GO Biological Process AutoRIF Predicted zscore

Set type: genes predicted for the term from their co-expression with genes already linked to it

Genes (200):
aat-5, abts-3, acy-1, acy-2, aex-3, amt-3, apt-9, arcp-1, avr-14, bug-1, C03H5.6, C26D10.6, C29H12.6, cab-1, cah-6, cal-4, camt-1, ccb-1, cdka-1, cest-19, cfi-1, cha-1, che-12, ckr-2, cla-1,
clh-2, clip-1, cmk-1, cpna-5, daf-37, daf-5, dgk-1, dgk-3, dgk-5, DH11.5, dmsr-1, dmsr-8, dop-2, dop-5, dyc-1, dyn-1, eat-4, egl-10, egl-19, egl-2, egl-21, egl-8, exp-2, F10E7.9, F19C6.3,
F20D6.8, F21D12.3, F28E10.1, F32B5.7, F54E4.3, F54G2.1, flp-1, fmil-1, frm-3, frm-8, frpr-9, gar-1, gar-2, gbb-1, gbb-2, glb-25, glc-3, glr-5, gpa-7, gpcp-1, H01G02.3, H10E21.5, H11E01.3, hif-1, ida-1,
ilcr-1, inx-1, jip-1, jnk-1, jph-1, K05F1.6, kcc-2, kcnl-1, kin-1, kin-2, kin-29, klp-4, kvs-3, lad-2, lec-3, lev-10, lgc-39, lgc-46, lgc-56, lge-1, lim-9, lin-14, lron-14, madd-4, marc-5,
max-1, mec-1, mfsd-6, mgl-2, mgl-3, mig-39, mpz-1, nca-2, ncx-4, nep-11, nep-21, nep-26, nhr-1, nlp-14, npr-2, npr-3, npr-7, nrsn-1, nrx-1, nssp-70, olrn-1, pde-1, pde-4, pdfr-1, pghm-1,
pitp-1, plc-1, pll-1, prhg-1, ptl-1, ptp-1, ptp-3, qui-1, rab-3, rbf-1, rga-6, rgs-6, rhgf-1, rimb-1, rpy-1, sad-1, sbt-1, seb-3, shl-1, sipa-1, slo-1, slo-2, snt-1, snt-4, sol-1,
srsy-2, sul-2, syd-1, T12A7.2, T13H5.1, T28D6.4, T28D6.5, tag-180, tax-6, tbc-16, tbc-8, tmc-1, tom-1, tpa-1, trk-1, trp-2, twk-17, twk-2, tyra-3, ubc-17, unc-1, unc-10, unc-103, unc-104, unc-13,
unc-14, unc-17, unc-18, unc-2, unc-25, unc-36, unc-41, unc-43, unc-53, unc-58, unc-64, unc-7, unc-73, unc-77, unc-79, unc-80, unc-9, VM106R.1, W05H12.1, Y54G2A.26, Y64G10A.7, Y73F8A.5, ZC581.9, zfh-2, ZK265.7
